# lamin binding

Organism: Homo sapiens
Source: miEAA, miRPathDB GO Molecular function mature

microRNAs (1):
- hsa-miR-101-3p
